# resistance to chemicals: decreased (leucascandrolide A congener)

Organism: Saccharomyces cerevisiae S288C
Source: Saccharomyces Genome Database phenotype annotations

Genes whose perturbation gives this phenotype (13):
- ATG11 (autophagy protein ATG11): null, systematic mutation set PMID:18516048
- ERG3 (C-5 sterol desaturase): null, systematic mutation set PMID:18516048
- ERG6 (sterol 24-C-methyltransferase): null, systematic mutation set PMID:18516048
- HOM3 (aspartate kinase): null, systematic mutation set PMID:18516048
- KCS1 (inositol polyphosphate kinase KCS1): null, systematic mutation set PMID:18516048
- RVS161 (amphiphysin-like protein RVS161): null, systematic mutation set PMID:18516048
- SER1 (O-phospho-L-serine:2-oxoglutarate transaminase): null, systematic mutation set PMID:18516048
- SER2 (phosphoserine phosphatase): null, systematic mutation set PMID:18516048
- SNF4 (AMP-activated serine/threonine-protein kinase regulatory subunit SNF4): null, systematic mutation set PMID:18516048
- SNF5 (Snf5p): null, systematic mutation set PMID:18516048
- SNF6 (Snf6p): null, systematic mutation set PMID:18516048
- VMA16 (H(+)-transporting V0 sector ATPase subunit c''): null, systematic mutation set PMID:18516048
- VMA8 (H(+)-transporting V1 sector ATPase subunit D): null, systematic mutation set PMID:18516048

Parent terms: is a resistance to chemicals: decreased
